double-stranded DNA 3'-5' DNA exonuclease activity
Arabidopsis thaliana, Gene Ontology annotations

Catalysis of the sequential cleavage of mononucleotides from a free 3' terminus of a double-stranded DNA molecule.

Identifier: GO:0008311
Synonyms: double-stranded DNA 3'-5' exodeoxyribonuclease activity
Parent terms: is a 3'-5'-DNA exonuclease activity; is a double-stranded DNA exodeoxyribonuclease activity
Aspect: molecular function
Evidence codes: EXP inferred from experiment; IBA biological aspect of ancestor; IEA electronic annotation

Genes annotated directly (3):
- ARP (apurinic endonuclease-redox protein): enables, EXP PMID:25228464; EXP PMID:25569774; IEA; IBA
- AT4G36050 (endonuclease/exonuclease/phosphatase family protein): enables, IBA
- AT3G48425 (DNAse I-like superfamily protein): enables, IBA
